Organism: Homo sapiens
Source: ChEA3 tissue library, upper GI
Content: genes co-expressed with the factor in samples of this tissue

Co-expressed genes (300):
RP11-119F7.3, QPRT, SEMA3D, CCDC68, RP11-254G11.1, ARL5C, RPL23AP85, TMEM126A, H3-3B, SPACA1, RP11-747I9.1, AC111200.2, TMED11P, ZNRF2P2, CTD-2015H6.2, BTF3P7, MTRF1LP1, FAM209A, RP11-348H3.2, CHCHD2P3, MEI4, TUBBP9, AP000347.4, CLEC2B, RPL23AP59,
RP11-481E4.1, HLA-DQB2, SLC13A4, MTND1P15, RPL5P7, YPEL5P2, FZD2, EZH1, CXCR5, PCDHB16, AMD1P3, RP1-140K8.2, MMP19, AC129778.2, RP11-15B17.2, RP11-366M4.17, BNIP3P33, SETP2, RP11-408E1.1, TESK2, DCAF4, MTX2, ADGRB3, DPY19L4, MTND1P32,
STRADA, TCF21, MFAP4, RP11-275I14.2, GOLGA8Q, CENATAC, POU5F1B, GAL3ST4, RPA2, RPLP0P6, BDNF, PCDH18, YTHDF2P1, SEPTIN7P2, TPTE2P1, TMPOP2, ZSCAN9, B3GNT9, AP000662.9, NBPF15, E2F3P2, PSPC1, TPT1P5, DGUOK, RP11-372E1.1,
HMGN1P10, PHB1P19, NCOR1P1, SRRD, FTOP1, CDC23, RP11-1029F8.1, MTCO1P15, CH25H, PLAT, GDF5-AS1, RP11-576C12.1, FBXO17, RPLP2, GOLGA8O, XCL1, RP11-829H16.2, FNDC5, AKR1C4, HSPE1P4, RPL21P112, ZNF75D, SSX1, RPL23AP93, ZNF781,
RP11-368M16.3, MTND2P32, GPM6B, SULF1, RPL9P2, ZFP1, CHRD, RPL29P7, CSNK1G3, PCDHAC2, ZRANB3, NHP2, TWSG1, C1orf56, DPH7, RP11-512F24.1, OST4, ARSB, SEC31B, NACA4P, RBMS2, RPL21P116, PRIMPOL, CEP85, NLRP3,
NDUFAF4, RP1-6P5.2, AC104451.2, TTC31, LY6G6E, ZNF730, ZNF603P, WDR83, RP11-409K15.1, RBM20, KCNA5, CYYR1, RAB18, DUSP28, RP11-763B22.11, NR2F2, RSU1P2, RRP7BP, PTN, RP11-315D16.2, DAND5, HSD17B11, ECD, LLPH, SLC5A10,
PTP4A3, RPS2P35, TCEAL9, MDFIC, ZFP42, TMEM98, RP11-686D22.3, RPS25, HNMT, SLC2A10, RFX7, GRIN3B, CCT4P2, AC007969.5, SKA2, NPHS1, NME4, CCNYL2, ALG5, RP11-467L13.5, NDN, KLF11, CDH2, RPL36A, STK10,
RP1-296G17.3, AC012314.1, AC012314.2, AC012314.3, AC012314.4, AC012314.5, AC012314.6, RPL9P8, SSTR3, RP11-570G20.1, MAP3K12, STRN3, FOXF1, HNRNPA1L2, LAMP3, MS4A2, DMXL2, SNRPE, RIPOR2, MAPKAPK5, RFC3, ZFHX4, COPG2, RNF146, RP4-641G12.3,
ZSCAN2, RPL12P38, ALDH1A2, RPS16, RPL21P7, PPIH, FRMD4A, ARMCX4, ADAM28, ZNF442, RPL18P11, RPL23AP16, RP11-564A8.4, PEX11A, NKAIN4, ZNF677, LRRC4B, ANGPT4, MTERF1, DYRK2, CTD-2574D22.6, MSC, HTR1E, TADA1, RPLP0P2,
RPL27, CACHD1, RPS4XP6, RP11-393N4.2, KIT, RPL30, TCF12, AKR1A1, ARL6, RAB13, TMEM119, RPL9P25, CYTL1, NR2F1, GLIS2, RBM8A, RP11-139K1.2, NDUFA11, COX16, GALT, HOXB6, TMSB4XP4, TRAPPC2L, WDR36, STAM,
RP11-345J13.1, OAZ3, CH17-431G21.1, SLITRK6, BPTF, POGLUT3, MTRNR2L7, ZNF525, PFN1P2, CPED1, AC010287.1, MRPL53P1, ZNF608, RFC4, GSTA9P, CEP120, MCMDC2, RP1-159A19.3, FAM151B, MSANTD1, SLC60A2, UQCRH, SPATA9, RPS27, BMP5,
MRPL10, RFTN2, EIF2B2, MISO1, MSL3, METTL5, JAK1, MRPS14, EDN3, CTD-3105H18.18, RBM12B, RPS21, FANCB, TNC, RPL5P10, NSF, RTL8C, PNRC1, BEX3, NR1D2, GPR63, PLGLA, GEMIN2, RP11-123M21.2, JAGN1

Transcription factor: ISL2 (ISL LIM homeobox 2)
